Organism: Sus scrofa
Source: Gene Ontology annotations
Aspect: biological process
Evidence codes: IBA biological aspect of ancestor; IEA electronic annotation

Genes annotated directly (3):
- STARD4 (StAR related lipid transfer domain containing 4): involved in, IBA; IEA
- STARD5 (StAR related lipid transfer domain containing 5): involved in, IBA; IEA
- SCARB1 (scavenger receptor class B member 1): involved in, IBA; IEA

GO term: cholesterol import
The directed movement of cholesterol into a cell or organelle.
Identifier: GO:0070508
Synonyms: cholesterol uptake
Parent terms: is a cholesterol transport
